GO term: sarcomere
Species: Caenorhabditis elegans
Database: Gene Ontology annotations
Description: The repeating unit of a myofibril in a muscle cell, composed of an array of overlapping thick and thin filaments between two adjacent Z discs.
Identifier: GO:0030017
Parent terms: is a cellular anatomical structure; part of myofibril
Child terms with annotated genes: striated muscle myosin thick filament (10); striated muscle thin filament (18); A band (39); I band (12)
Aspect: cellular component
Evidence codes: HDA high-throughput direct assay; IBA biological aspect of ancestor; IDA direct assay; IEA electronic annotation

Genes annotated directly (21):
- allo-1 (Allophagy receptor allo-1): located in, HDA (part of body wall muscle cell) PMID:21611156
- Y57G11C.3 (Putative 6-phosphogluconolactonase): located in, HDA (part of body wall muscle cell) PMID:21611156
- C04G6.4 (Protein TIC): located in, HDA (part of body wall muscle cell) PMID:21611156
- rml-1 (UTP--glucose-1-phosphate uridylyltransferase): located in, HDA (part of body wall muscle cell) PMID:21611156
- hip-1 (STI1 domain-containing protein): located in, HDA (part of body wall muscle cell) PMID:21611156
- clp-1 (Calpain clp-1): located in, IDA PMID:22479198; IEA
- set-18 (Histone-lysine N-methyltransferase set-18): located in, HDA (part of body wall muscle cell) PMID:21611156
- tni-4 (Troponin I 4): located in, IDA PMID:15743415; IEA
- stn-2 (PDZ domain-containing protein): located in, IDA PMID:18791240
- unc-27 (Troponin I 2): located in, IDA PMID:14747334; IEA
- cnb-1 (EF-hand domain-containing protein;Protein phosphatase 2B regulatory subunit cnb-1): located in, HDA (part of body wall muscle cell) PMID:21611156
- W03F9.1 (ZPR1 jelly-roll domain-containing protein;Zinc finger protein ZPR1 homolog): located in, HDA (part of body wall muscle cell) PMID:21611156
- tag-243 (Costars domain-containing protein): is active in, IBA
- pfd-2 (Prefoldin subunit 2): located in, HDA (part of body wall muscle cell) PMID:21611156
- aldo-1 (Fructose-bisphosphate aldolase 1): located in, HDA (part of body wall muscle cell) PMID:21611156
- tni-3 (Troponin I 3): located in, IDA PMID:15743415; IEA
- F36F2.1 (Actin-binding Rho-activating protein): is active in, IBA | located in, IEA
- zig-12 (Ig-like domain-containing protein): located in, HDA (part of body wall muscle cell) PMID:21611156
- ttll-12 (Tubulin--tyrosine ligase-like protein 12): located in, HDA (part of body wall muscle cell) PMID:21611156
- bre-1 (GDP-mannose 4,6 dehydratase 1): located in, HDA (part of body wall muscle cell) PMID:21611156
- pyk-2 (Pyruvate kinase): located in, HDA (part of body wall muscle cell) PMID:21611156

Genes annotated directly: located in, IEA (9):
- C26D10.3 (Pyridine nucleotide-disulfide oxidoreductase domain-containing protein 1)
- dnc-4 (Dynactin subunit 4)
- ketn-1 (Kettin homolog)
- mak-1 (MAP kinase-activated protein kinase mak-1)
- myo-6 (Myosin motor domain-containing protein;Myosin_tail_1 domain-containing protein)
- nmy-1 (Myosin-11)
- nmy-2 (Myosin-11)
- tni-1 (Troponin I 1)
- unc-22 (Twitchin;non-specific serine/threonine protein kinase)

Further genes annotated to more specific terms (60):
unc-97, unc-98, myo-2, F21C10.7, F53E2.2, unc-23, unc-82, lim-8, unc-96, pat-6, anmt-1, eva-1, vab-8, mel-26, mlc-3, C46G7.2, pxl-1, unc-15, hsp-25, tnt-4, R31.2, pat-2, scpl-1, tln-1, unc-54,
unc-87, act-4, tns-1, unc-89, tnt-3, myo-3, unc-70, unc-112, mup-2, unc-94, atn-1, tmd-2, igdb-2, pat-4, alp-1, ZK1321.4, pat-3, myo-1, unc-95, unc-52, myo-5, cpna-1, lev-11, ttn-1, slo-1,
T03G6.3, igdb-1, C04F12.8, csn-5, spon-1, F15G9.1, cas-1, tnt-2, zyx-1, act-3
